# HP_ABNORMAL_MITOCHONDRIAL_NUMBER

Organism: Homo sapiens
Source: MSigDB 2026.2.Hs, Human Phenotype Ontology

Abnormal mitochondrial number. A deviation from the normal number of mitochondria per cell. [https://orcid.org/0000-0002-0736-9199]

Members (7):
- CHCHD10 (coiled-coil-helix-coiled-coil-helix domain containing 10)
- DNA2 (DNA replication helicase/nuclease 2)
- FDXR (ferredoxin reductase)
- GYG1 (glycogenin 1)
- MGME1 (mitochondrial genome maintenance exonuclease 1)
- PET117 (PET117 cytochrome c oxidase chaperone)
- SFXN4 (sideroflexin 4)

Exact source: HP:0012102
